# histone H3S28 kinase activity

Organism: Arabidopsis thaliana
Source: Gene Ontology annotations
Aspect: molecular function
Evidence codes: IDA direct assay

Catalysis of the reaction: histone H3-serine (position 28) + ATP = histone H3-phosphoserine (position 28) + ADP. This reaction is the addition of a phosphate group to the serine residue at position 28 of histone H3.

Genes annotated directly (1):
- AUR3 (ataurora3): enables, IDA PMID:21527018

Identifier: GO:0044022
Synonyms: histone kinase activity (H3-S28 specific); histone serine kinase activity (H3-S28 specific); histone-serine kinase activity (H3-S28 specific)
Parent terms: is a protein serine/threonine kinase activity; is a histone H3 kinase activity
